Organism: Homo sapiens
Source: ChEA3 tissue library, prostate
Content: genes co-expressed with the factor in samples of this tissue

Co-expressed genes (300):
ANKRD17, ZNF280C, PROSER1, ZNF41, TXLNG, H2BC7, ZSCAN22, POM121, NUP153, ABHD5, FOSL1, UTP3, KLHL11, AC008522.1, SEC24B, TRBV10-3, PLAGL2, REST, ZNF800, CA5BP1, RAD18, TRBVA, GORASP2, ZNF746, MID2,
AHCTF1, SENP1, NOL7, ZNF184, GIGYF2, MUC7, ZNF35, CNOT4, C18ORF21, ZNF805, TRBV2, CNOT1, BRCC3, ZFP91-CNTF, WDR36, H2BC18, DCAF13, TRMT5, CDC27P1, ZNF134, TOMM70, VCPIP1, SNRPD1, RBAK, EXPH5,
TRBV5-7, PUM3, ZNF823, REXO1L2P, ZBTB39, RBM12, PRRC2C, MAK16, NCAPH, UTP15, CUL3, ANKIB1, NUP50, CLOCK, KDELR2, FBXO5, OXTR, WDR43, DDX10, CBLL1, TRBJ1-2, NUP214, DNAJC2, KAT6A, FOXA2,
ZNF17, GNAI2P2, LSM1, DSTNP1, FNIP1, NPAT, MSL2, TRBV24-1, NKRF, APC, CCT4, MED14, LIN54, GPATCH4, UBE4A, ASXL2, FRS2, SLC4A1AP, CABLES2, ADNP2, RP11-449H3.3, SRPK1, NAA25, INTS2, SKP2,
POLR3B, POM121C, ZNF92, SAR1A, TBP, H2BC12, TASOR, ZNF12, POLR1C, MPHOSPH10, CDYL, PSMD1, WASL, SND1, ERCC6, SAP130, ZNF616, H2AC12, UTP20, POC5, MFAP1, NAE1, EIF1AD, RPP40, CTD-2557P19.4,
MED1, FANCM, PRR14L, CTCF, ZNF28, TMEM248, AQR, H2BC3, CCNT1, PAK2, LTV1, DDRGK1, ECD, ATP5PF, SRGN, NUP98, ZNF107, WDCP, RBM27, CIT, GRPEL2, H2BC4, UIMC1, SPAG1, EIF5,
HUWE1, EZH2, FHIP1A, H2BC21, RAB7A, KIAA0586, ZNF639, GATAD2A, MED13, NHSL1, AC243587.1, HMGN2P5, SIX4, RAB8A, ZWINT, GPHN, USP38, TRBV10-1, SCFD2, PPP1R10, BUB1, MAPK1IP1L, BICRAL, ZNF749, TRBV8-2,
SART3, GNAZ, ZNF286A, TOPBP1, RP11-342M3.2, SEC24A, NIFK, CWC22, ZNF394, RINT1, HEATR1, OSBPL11, NSF, CENPE, TMPPE, EMSY, TYW1, FGF1, ANAPC1, ARID2, RBM22, ZNF256, YOD1, KPNA4, PUS7,
CEP120, SOCS4, DUX4L25, BMS1, PRR20C, NEK4, XPO4, TAF2, ZNF3, STAG1, ZNF845, MSL3B, LARP1B, RAPGEF6, H2AX, CLINT1, LMBR1, INSYN2B, DNAJA1, INO80, ASCC3, TGS1, SRFBP1, USP37, LARP4,
CARMIL1, KIAA1549L, FASTKD5, NOL10, MOCS2, CCNK, CYP51A1, H2AC16, RNF111, AGO2, INTS13, MKRN1, SENP5, SAMD12, THAP5, PPID, SYNJ1, RAD21, ZBTB9, HMGXB4, SP1, KNL1, EIF3A, GBX2, FBXO30,
IWS1, KIF2A, GEMIN5, BRAP, NUCLEOLIN, ZNF551, IGF2BP2, CLSPN, ZNF148, DYRK1A, SBNO1, NAF1, ZNF138, PLEKHA8, MYD88, ZNF281, TCF20, ZBTB11, AL109923.1, ZBTB33, CASP3, ZFHX4, DEK, LSM12P1, ZNF468,
UTP14A, VPS37A, GSK3B, SPATA31E2P, CEP192, POLQ, PHACTR3, SUN5, ZBTB21, TOPORS, SH3D19, UTP25, SLAIN2, TRBV12-4, ACTR8, NCR3LG1, APOBEC3B, LLPH, USP9X, SMARCAD1, ZNF304, CD2AP, GCSH, VEPH1, ZNF836

Transcription factor: ZNF398 (zinc finger protein 398)
